Gene set: PMC3470785-NIHMS377161-supplement-3.pdf-354-GATA5 GATA5
Species: Homo sapiens
Database: Enrichr library Rummagene transcription factors
Study: PMC3470785
Set type: gene sets mined from supplementary tables of open-access papers
Resource: https://rummagene.com/

Genes (36):
- ABHD11 (abhydrolase domain containing 11)
- ATP2B2 (ATPase plasma membrane Ca2+ transporting 2)
- CTBP2 (C-terminal binding protein 2)
- EPSTI1 (epithelial stromal interaction 1)
- FECH (ferrochelatase)
- GANAB (glucosidase II alpha subunit)
- GIPC1 (GIPC PDZ domain containing family member 1)
- GRK2 (G protein-coupled receptor kinase 2)
- H1-8 (H1.8 linker histone)
- H2BC26 (H2B clustered histone 26)
- HBB (hemoglobin subunit beta)
- HBD (hemoglobin subunit delta)
- IL13 (interleukin 13)
- KHK (ketohexokinase)
- KPNA1 (karyopherin subunit alpha 1)
- KRIT1 (KRIT1 ankyrin repeat containing)
- MAG (myelin associated glycoprotein)
- MYBPC2 (myosin binding protein C2)
- MYH6 (myosin heavy chain 6)
- NCR1 (natural cytotoxicity triggering receptor 1)
- NDUFA1 (NADH:ubiquinone oxidoreductase subunit A1)
- NFE2L3 (NFE2 like bZIP transcription factor 3)
- OSM (oncostatin M)
- P3H4 (prolyl 3-hydroxylase family member 4 (inactive))
- PAK1 (p21 (RAC1) activated kinase 1)
- PAMR1 (peptidase domain containing associated with muscle regeneration 1)
- PDXK (pyridoxal kinase)
- POLA1 (DNA polymerase alpha 1, catalytic subunit)
- PQBP1 (polyglutamine binding protein 1)
- SCMH1 (Scm polycomb group protein homolog 1)
- SDC2 (syndecan 2)
- STX18 (syntaxin 18)
- TENT5C (terminal nucleotidyltransferase 5C)
- TGOLN2 (trans-golgi network protein 2)
- TNFAIP3 (TNF alpha induced protein 3)
- TNKS2 (tankyrase 2)
